# gga-miR-6576-3p

Organism: Gallus gallus
Source: miRDB v6.0
Method: targets predicted by MirTarget, scored from 50 to 100; a score above 80 is most likely real

Predicted targets, score 80 to 90 (36):
PLA2G4B, BEND4, CTNND2, PGAP1, PIK3R1, CAPN6, TLN2, DISC1, GPT2, SLC8A3, DNAJC16, CCNL1, NSMF, DYNC1LI1, FZD6, KLHL22, ADAMTS5, JMJD1C, WHAMM, TECRL, ANKRD29, FAM102B, FOXO1, CDH5, RASGEF1C,
SMAD1, TMEM185B, USP28, HOXB9, SLC24A3, SH3YL1, BRSK1, RALGAPB, GOLIM4, PTAR1, ZDHHC4

Predicted targets, score 90 to 100 (7):
- ADAM12 (ADAM metallopeptidase domain 12)
- BCL7A (BAF chromatin remodeling complex subunit BCL7A)
- CNTFR (ciliary neurotrophic factor receptor)
- NRP1 (neuropilin 1)
- P4HB (prolyl 4-hydroxylase subunit beta)
- SSBP2 (single stranded DNA binding protein 2)
- ZEB1 (zinc finger E-box binding homeobox 1)

Transcript models since retired from RefSeq, score 80 or more (26):
XM_015286603, XM_015287282, XM_015283320, XM_015290369, XM_015286601, XM_426077, XM_015284737, XM_015286604, XM_015292499, XM_015296149, XM_004937311, XM_015286602, XM_015286609, XM_015286605, XM_015286606, XM_015277246, XM_015294008, XM_015289573, XM_015287608, XM_015283334, XM_015281493, XM_015283324, XM_015281305, XM_015290368, XM_015284736,
XM_004945565
